MP_INCREASED_ANTI_INSULIN_AUTOANTIBODY_LEVEL
Mus musculus, MSigDB 2026.2.Mm, Mammalian Phenotype Ontology

elevated level of antibodies to insulin present in the sera

Exact source: MP:0002869

Members (5):
Nfkbia, Ptpn22, Syk, Irak3, Ins2
